Organism: Bos taurus
Source: Gene Ontology annotations
Aspect: molecular function
Evidence codes: IEA electronic annotation; ISS sequence or structural similarity

Genes annotated directly (1):
- FOXL2 (forkhead box L2): enables, ISS; IEA

Further genes annotated to more specific terms (12):
- NKX3-1 (NK3 homeobox 1)
- PRDX3 (peroxiredoxin 3)
- PRDX5 (peroxiredoxin 5)
- BIRC5 (baculoviral IAP repeat containing 5)
- NAIP (NLR family apoptosis inhibitory protein)
- NOL3 (nucleolar protein 3)
- TNFAIP8 (TNF alpha induced protein 8)
- CTSH (cathepsin H)
- VIL1 (villin 1)
- BIRC7 (baculoviral IAP repeat containing 7)
- TNFSF14 (TNF superfamily member 14)
- SERPINB9 (serpin family B member 9)

GO term: cysteine-type endopeptidase regulator activity involved in apoptotic process
Binds to and modulates the activity of a cysteine-type endopeptidase involved in the apoptotic process.
Identifier: GO:0043028
Parent terms: is a enzyme regulator activity
Child terms with annotated genes: cysteine-type endopeptidase activator activity involved in apoptotic process (2); cysteine-type endopeptidase inhibitor activity involved in apoptotic process (10)
